# minireview

Organism: Homo sapiens
Source: Harmonizome dataset GeneRIF Biological Term Annotations
Set type: biological term
Association: gene-biological term associations from literature-supported statements describing functions of genes
Measurement: association by literature curation

Genes (16):
SLC22A2 ALDH3A2 NFKB1 APP YWHAQ PNPLA3 SNCA PKD2 OXTR LRRK2 ESR2 AVPR2 SLC5A7 IKBKG SLC22A1 SCD
